Organism: Homo sapiens
Source: Enrichr library Enrichr Users Contributed Lists 2020
Set type: gene lists contributed by users
Resource: https://maayanlab.cloud/Enrichr

Up-regulated or higher (34):
- CCL20 (C-C motif chemokine ligand 20)
- CMPK2 (cytidine/uridine monophosphate kinase 2)
- DDX60 (DExD/H-box helicase 60)
- DTX3L (deltex E3 ubiquitin ligase 3L)
- EPSTI1 (epithelial stromal interaction 1)
- IFI35 (interferon induced protein 35)
- IFI44 (interferon induced protein 44)
- IFI44L (interferon induced protein 44 like)
- IFIT1 (interferon induced protein with tetratricopeptide repeats 1)
- IFIT1B (interferon induced protein with tetratricopeptide repeats 1B)
- IFIT3 (interferon induced protein with tetratricopeptide repeats 3)
- IRF7 (interferon regulatory factor 7)
- ISG15 (ISG15 ubiquitin like modifier)
- KDM6A (lysine demethylase 6A)
- MNDA (myeloid cell nuclear differentiation antigen)
- MX1 (MX dynamin like GTPase 1)
- MX2 (MX dynamin like GTPase 2)
- OAS1 (2'-5'-oligoadenylate synthetase 1)
- OAS2 (2'-5'-oligoadenylate synthetase 2)
- OAS3 (2'-5'-oligoadenylate synthetase 3)
- PARP12 (poly(ADP-ribose) polymerase family member 12)
- PARP9 (poly(ADP-ribose) polymerase family member 9)
- PNPT1 (polyribonucleotide nucleotidyltransferase 1)
- PYHIN1 (pyrin and HIN domain family member 1)
- RSAD2 (radical S-adenosyl methionine domain containing 2)
- SAMD9L (sterile alpha motif domain containing 9 like)
- SP110 (SP110 nuclear body protein)
- STAT1 (signal transducer and activator of transcription 1)
- TNF (tumor necrosis factor)
- TYMP (thymidine phosphorylase)
- USP18 (ubiquitin specific peptidase 18)
- USP41P (ubiquitin specific peptidase 41, pseudogene)
- XAF1 (XIAP associated factor 1)
- ZNFX1 (zinc finger NFX1-type containing 1)

Set: Tazarotene-Down Sars-Cov-2-S1-1
